Disease: autosomal recessive spinocerebellar ataxia 12
Species: Rattus norvegicus
Database: Rat Genome Database disease ontology annotations
Description: An autosomal recessive cerebellar ataxia that is characterized by onset of generalized seizures in infancy, delayed psychomotor development with mental retardation, and cerebellar ataxia and that has material basis in homozygous mutation in the WWOX gene on chromosome 16q23.
Identifier: DOID:0080060
Synonyms: SCAR12; spinocerebellar ataxia with mental retardation and epilepsy
Parent terms: is a autosomal recessive cerebellar ataxia; is a intellectual disability; is a epilepsy
Evidence codes: ISO sequence orthology; ISS sequence or structural similarity

Genes annotated directly (1):
- Wwox (WW domain-containing oxidoreductase): ISO from OMIM; ISO from ClinVar PMID:11572989; ISS from MouseDO
